STX2
Homo sapiens, Harmonizome dataset Pathway Commons Protein-Protein Interactions

syntaxin 2. The product of this gene belongs to the syntaxin/epimorphin family of proteins. The syntaxins are a large protein family implicated in the targeting and fusion of intracellular transport vesicles. The product of this gene regulates epithelial-mesenchymal interactions and epithelial cell morphogenesis and activation. Alternatively spliced transcript variants encoding different isoforms have been identified. [provided by RefSeq, Jul 2008] (NCBI Entrez Gene Database, 2054)

Link: http://www.ncbi.nlm.nih.gov/gene/2054
Set type: interacting protein
Association: protein-protein associations from low-throughput or high-throughput protein-protein interaction data
Measurement: association by data aggregation

Genes (18):
- CPLX2 (complexin 2)
- ELAVL1 (ELAV like RNA binding protein 1)
- NRF1 (nuclear respiratory factor 1)
- NSF (N-ethylmaleimide sensitive factor, vesicle fusing ATPase)
- SNAP23 (synaptosome associated protein 23)
- SNAP25 (synaptosome associated protein 25)
- STXBP1 (syntaxin binding protein 1)
- STXBP2 (syntaxin binding protein 2)
- STXBP3 (syntaxin binding protein 3)
- SYT1 (synaptotagmin 1)
- SYT4 (synaptotagmin 4)
- SYT7 (synaptotagmin 7)
- UBC (ubiquitin C)
- UNC13B (unc-13 homolog B)
- VAMP2 (vesicle associated membrane protein 2)
- VAMP3 (vesicle associated membrane protein 3)
- VAMP8 (vesicle associated membrane protein 8)
- VAPB (VAMP associated protein B and C)
